# alpha-ketoglutarate transmembrane transporter activity

Organism: Drosophila melanogaster
Source: Gene Ontology annotations
Aspect: molecular function
Evidence codes: ISS sequence or structural similarity

Enables the transfer of alpha-ketoglutarate from one side of a membrane to the other. Alpha-ketoglutarate (or oxoglutarate) is a compound with important roles in carbohydrate and amino acid metabolism, especially in transamination reactions and as a component of the TCA cycle.

Genes annotated directly (2):
- CG5254 (uncharacterized protein): enables, ISS
- CG9582 (uncharacterized protein): enables, ISS

Identifier: GO:0015139
Synonyms: 2-oxoglutarate transporter activity
Parent terms: is a dicarboxylic acid transmembrane transporter activity
